Relations of Homo sapiens PGAM2 in curated interaction databases, through Pathway Commons

PGAM2 interacts with AAR2 (BioGRID) [PMID 28515276]; ALDOA (BioGRID) [PMID 26344197]; ALDOC (BioGRID) [PMID 26344197]; BIRC7 (BioGRID) [PMID 33961781]; BPGM (IntAct/BioGRID) [PMID 26186194, 28514442, 32296183, 33961781]; BRD4 (BioGRID) [PMID 21555454]; CAMK2D (BioGRID) [PMID 33961781]; CCM2 (BioGRID) [PMID 33961781]; CFTR (IntAct/BioGRID) [PMID 26618866]; CLEC4E (BioGRID) [PMID 33961781]; CLVS2 (IntAct/BioGRID) [PMID 32296183]; CNTNAP3 (BioGRID) [PMID 33961781]; DCAF5 (BioGRID) [PMID 33961781]; DENND10 (BioGRID) [PMID 33961781]; DNAJB2 (BioGRID) [PMID 33961781]; DNAJC4 (BioGRID) [PMID 33961781]; DNASE1L1 (BioGRID) [PMID 33961781]; DYNC1LI1 (IntAct/BioGRID) [PMID 32296183]; ENG (IntAct/BioGRID) [PMID 31540324]; EPHA7 (IntAct/BioGRID) [PMID 35384245]; EZH2 (BioGRID) [PMID 36517590]; FAM167A (BioGRID) [PMID 33961781]; GABARAPL1 (IntAct) [PMID 20562859]; GAPDH (BioGRID) [PMID 26344197]; GCNT2 (BioGRID) [PMID 33961781].
PGAM2 interacts with GNB1 (BioGRID) [PMID 33961781]; HDHD3 (BioGRID) [PMID 33961781]; HSPBP1 (BioGRID) [PMID 33961781]; ILK (BioGRID) [PMID 33961781]; KATNAL1 (IntAct/BioGRID) [PMID 32296183]; KCNN4 (BioGRID) [PMID 33961781]; KLK2 (BioGRID) [PMID 33961781]; LOXL2 (BioGRID) [PMID 31409639]; LPAR6 (BioGRID) [PMID 33961781]; LRRIQ3 (BioGRID) [PMID 33961781]; MDM2 (BioGRID) [PMID 24567357]; NLRP7 (BioGRID) [PMID 33838681]; NUTF2 (BioGRID) [PMID 26344197]; P4HB (IntAct/BioGRID) [PMID 30021884]; PDE4D (BioGRID) [PMID 33961781]; PGAM1 (IntAct/BioGRID) [PMID 26186194, 28514442, 33961781]; PGAM4 (IntAct/BioGRID) [PMID 26186194, 28514442, 33961781]; PLPP3 (BioGRID) [PMID 33961781]; PXMP2 (BioGRID) [PMID 34079125]; PXMP4 (BioGRID) [PMID 33961781]; RIPPLY1 (BioGRID) [PMID 33961781]; SDHA (BioGRID) [PMID 33961781]; SH3GLB1 (IntAct) [PMID 20562859]; SLC25A2 (BioGRID) [PMID 33961781]; SOX5 (BioGRID) [PMID 33961781].
PGAM2 interacts with STK36 (BioGRID) [PMID 33961781]; SULT1A1 (BioGRID) [PMID 33961781]; TCIRG1 (BioGRID) [PMID 33961781]; TENT5C (BioGRID) [PMID 32963011]; TMEM106A (BioGRID) [PMID 33961781]; TNNC2 (BioGRID) [PMID 33961781]; TP53 (BioGRID) [PMID 34795231]; TPM3P9 (BioGRID) [PMID 33961781]; TRIM25 (IntAct/BioGRID) [PMID 22810585, 29117863]; TRIM67 (BioGRID) [PMID 36215168]; TUBA4A (BioGRID) [PMID 34079125]; TUBB4B (BioGRID) [PMID 33961781]; TXN (BioGRID) [PMID 26344197]; UBC (BioGRID) [PMID 24567357]; USP15 (IntAct/BioGRID) [PMID 19615732]; VASH1 (BioGRID) [PMID 33961781]; VASP (BioGRID) [PMID 33961781]; VCL (BIND) [PMID 15163412]; VDAC1 (BioGRID) [PMID 33961781]; VEGFB (BioGRID) [PMID 33961781]; ZNF444 (BioGRID) [PMID 33961781].